# thin ventricular wall

Organism: Mus musculus
Source: Mouse Genome Informatics, Mammalian Phenotype annotations of single-gene genotypes

decreased depth of the cardiac wall of the heart ventricles

Genes whose perturbation gives this phenotype (101):
- 3425401B19Rik (RIKEN cDNA 3425401B19 gene): 3425401B19Rik<em1Liyu>/3425401B19Rik<em1Liyu> PMID:38950288
- Acsm1 (acyl-CoA synthetase medium-chain family member 1): Acsm1<em1(IMPC)Mhzh>/Acsm1<em1(IMPC)Mhzh>
- Adgrg6 (adhesion G protein-coupled receptor G6): Adgrg6<tm1Taki>/Adgrg6<tm1Taki> PMID:24082093; Adgrg6<em2Jlp>/Adgrg6<em2Jlp> PMID:34767447
- Adtrp (androgen dependent TFPI regulating protein): Adtrp<em1(IMPC)Bay>/Adtrp<em1(IMPC)Bay>
- Ankle2 (ankyrin repeat and LEM domain containing 2): Ankle2<em1(IMPC)Bay>/Ankle2<+>
- Anks1 (ankyrin repeat and SAM domain containing 1): Anks1<tm1b(KOMP)Wtsi>/Anks1<tm1b(KOMP)Wtsi>
- Atg13 (autophagy related 13): Atg13<em1Nmz>/Atg13<em1Nmz> PMID:26644405; Atg13<Gt(DD0507)Wtsi>/Atg13<Gt(DD0507)Wtsi> PMID:26644405
- Baiap2 (brain-specific angiogenesis inhibitor 1-associated protein 2): Baiap2<Gt(XG757)Byg>/Baiap2<Gt(XG757)Byg> PMID:28067313
- Bcl6 (B cell leukemia/lymphoma 6): Bcl6<tm1Htno>/Bcl6<tm1Htno> PMID:10533607
- Bicra (BRD4 interacting chromatin remodeling complex associated protein): Bicra<em1Hzhg>/Bicra<em1Hzhg> PMID:36745292; Bicra<em2Hzhg>/Bicra<em2Hzhg> PMID:36745292
- Blvrb (biliverdin reductase B): Blvrb<tm1(KOMP)Wtsi>/Blvrb<tm1(KOMP)Wtsi>
- Bmp10 (bone morphogenetic protein 10): Bmp10<tm1.1(Gdf2)Minh>/Bmp10<tm1.1(Gdf2)Minh> PMID:23812757
- Calr (calreticulin): Calr<tm1Star>/Calr<tm1Star> PMID:10739657; Calr<tm1Mlk>/Calr<tm1Mlk> PMID:10085286
- Capn2 (calpain 2): Capn2<tm1Tcs>/Capn2<tm1Tcs> PMID:21791606
- Cdc42ep1 (CDC42 effector protein 1): Cdc42ep1<tm1Yxz>/Cdc42ep1<tm1Yxz> PMID:24451259
- Cdk13 (cyclin dependent kinase 13): Cdk13<tm1a(EUCOMM)Hmgu>/Cdk13<tm1a(EUCOMM)Hmgu> PMID:31440507
- Cert1 (ceramide transporter 1): Cert1<Gt(RRF047)Byg>/Cert1<Gt(RRF047)Byg> PMID:19139267
- Chfr (checkpoint with forkhead and ring finger domains): Chfr<tm1a(KOMP)Wtsi>/Chfr<tm1a(KOMP)Wtsi>
- Crk (Crk proto-oncogene, adaptor protein): Crk<tm1.1Cur>/Crk<tm1.1Cur> PMID:16880535
- Ctcf (CCCTC-binding factor): Ctcf<em1Hyao>/Ctcf<em1Hyao> PMID:38951485
- Defb43 (defensin beta 43): Defb43<tm1b(KOMP)Wtsi>/Defb43<tm1b(KOMP)Wtsi>
- Dlc1 (deleted in liver cancer 1): Dlc1<Gt(XE082)Byg>/Dlc1<Gt(XE082)Byg> PMID:20199662
- Eif4h (eukaryotic translation initiation factor 4H): Eif4h<tm1b(EUCOMM)Wtsi>/Eif4h<+>
- Eloa (elongin A): Eloa<tm1Aso>/Eloa<tm1Aso> PMID:17170753
- Emc10 (ER membrane protein complex subunit 10): Emc10<tm1b(EUCOMM)Wtsi>/Emc10<tm1b(EUCOMM)Wtsi>
- Ep300 (E1A binding protein p300): Ep300<tm1Reck>/Ep300<+> PMID:14517255
- Erbb2 (erb-b2 receptor tyrosine kinase 2): Erbb2<tm1Gne>/Erbb2<tm1Gne> PMID:9362461
- Fbxo22 (F-box protein 22): Fbxo22<tm1b(EUCOMM)Wtsi>/Fbxo22<+>
- Fendrr (Foxf1 adjacent non-coding developmental regulatory RNA): Fendrr<tm1Bgh>/Fendrr<tm2Bgh> PMID:23369715
- Fgf16 (fibroblast growth factor 16): Fgf16<tm1Paca>/Y PMID:18565327
- Fgfr2 (fibroblast growth factor receptor 2): Fgfr2<tm3Dsn>/Fgfr2<tm3Dsn> PMID:16687131
- Gab1 (growth factor receptor bound protein 2-associated protein 1): Gab1<tm1Thir>/Gab1<tm1Thir> PMID:10779359
- Gata4 (GATA binding protein 4): Gata4<tm1Grg>/Gata4<tm1Grg> PMID:22589735
- Gata5 (GATA binding protein 5): Gata5<tm1.2Nemr>/Gata5<tm1.2Nemr> PMID:21633169
- Gja1 (gap junction protein, alpha 1): Gja1<tm2(Gjb1)Kwi>/Gja1<tm2(Gjb1)Kwi> PMID:10996788
- Grhl2 (grainyhead like transcription factor 2): Grhl2<m1Nisw>/Grhl2<m1Nisw> PMID:21377456
- Grk2 (G protein-coupled receptor kinase 2): Grk2<tm1Mca>/Grk2<tm1Mca> PMID:8917529
- Gys1 (glycogen synthase 1, muscle): Gys1<Gt(OST33395)Lex>/Gys1<Gt(OST33395)Lex> PMID:15282316
- Hand1 (heart and neural crest derivatives expressed 1): Hand1<tm2.1(Hand1)Abfi>/Hand1<tm2.1(Hand1)Abfi> PMID:20737509; Hand1<tm2.1Jcc>/Hand1<tm2.1Jcc> PMID:23911935
- Hdac7 (histone deacetylase 7): Hdac7<tm1Eno>/Hdac7<tm1Eno> PMID:16873063
- Hexim1 (hexamethylene bis-acetamide inducible 1): Hexim1<Gt(XB322)Byg>/Hexim1<Gt(XB322)Byg> PMID:18079413
- Hey2 (hairy/enhancer-of-split related with YRPW motif 2): Hey2<tm1Mtc>/Hey2<tm1Mtc> PMID:16242143
- Hhex (hematopoietically expressed homeobox): Hhex<tm1Cwb>/Hhex<tm1Cwb> PMID:15459110
- Hilpda (hypoxia inducible lipid droplet associated): Hilpda<em1(IMPC)Mhzh>/Hilpda<em1(IMPC)Mhzh>
- Hoxa13 (homeobox A13): Hoxa13<tm1.1Mrc>/Hoxa13<tm1.1Mrc> PMID:18483557
- Hoxb4 (homeobox B4): Hoxb4<tm1Nrm>/Hoxb4<tm1Nrm> PMID:11518511
- Ighmbp2 (immunoglobulin mu DNA binding protein 2): Ighmbp2<nmd-2J>/Ighmbp2<nmd-2J> PMID:15069027
- Il6st (interleukin 6 signal transducer): Il6st<tm1Kish>/Il6st<tm1Kish> PMID:8552649
- Itpa (inosine triphosphatase (nucleoside triphosphate pyrophosphatase)): Itpa<tm1Skmi>/Itpa<tm1Skmi> PMID:19498443
- Kdm6a (lysine (K)-specific demethylase 6A): Kdm6a<Gt(RRA094)Byg>/Kdm6a<Gt(RRA094)Byg> PMID:23028370; Kdm6a<tm1b(EUCOMM)Wtsi>/Kdm6a<tm1b(EUCOMM)Wtsi> PMID:23028370
- Kras (Kras proto-oncogene, GTPase): Kras<tm1Mok>/Kras<tm1Mok> PMID:9294608
- Lemd2 (LEM domain containing 2): Lemd2<em1Eno>/Lemd2<em1Eno> PMID:36377660
- Lmod2 (leiomodin 2 (cardiac)): Lmod2<tm1(KOMP)Vlcg>/Lmod2<tm1(KOMP)Vlcg> PMID:26487682; Lmod2<Tn(pb-Act-RFP)1.1Zhu>/Lmod2<Tn(pb-Act-RFP)1.1Zhu> PMID:27274810
- Lpo (lactoperoxidase): Lpo<em1Zlu>/Lpo<em1Zlu> PMID:34127712
- Med1 (mediator complex subunit 1): Med1<tm1Rgr>/Med1<tm1Rgr> PMID:10882104; Med1<tm1Jkr>/Med1<tm1Jkr> PMID:11724781; Med1<tm1Mpk>/Med1<tm1Mpk> PMID:14500757; 1 more
- Med24 (mediator complex subunit 24): Med24<tm1Rgr>/Med24<tm1Rgr> PMID:12093747
- Mef2c (myocyte enhancer factor 2C): Mef2c<tm1Eno>/Mef2c<tm1Eno> PMID:9778514
- Men1 (multiple endocrine neoplasia 1): Men1<tm1Zqw>/Men1<tm1Zqw> PMID:12782272
- Msx3 (msh homeobox 3): Msx3<tm1b(EUCOMM)Wtsi>/Msx3<tm1b(EUCOMM)Wtsi>
- Myh10 (myosin, heavy polypeptide 10, non-muscle): Myh10<tm2Rsad>/Myh10<tm2Rsad> PMID:12893741
- Myh11 (myosin, heavy polypeptide 11, smooth muscle): Myh11<tm1Bdr>/Myh11<tm1Bdr> PMID:10854329
- Ncoa6 (nuclear receptor coactivator 6): Ncoa6<tm1Pera>/Ncoa6<tm1Pera> PMID:12556486; Ncoa6<tm1Jxu>/Ncoa6<tm1Jxu> PMID:12368298
- Ncor2 (nuclear receptor co-repressor 2): Ncor2<tm1Rsd>/Ncor2<tm1Rsd> PMID:18347093; Ncor2<tm1Rev>/Ncor2<tm1Rev> PMID:19066220
- Nfat5 (nuclear factor of activated T cells 5): Nfat5<tm1Skc>/Nfat5<tm1Skc> PMID:21765887
- Nrg1 (neuregulin 1): Nrg1<tm1Gne>/Nrg1<tm1Gne> PMID:9362461
- Pak4 (p21 (RAC1) activated kinase 4): Pak4<tm1Amin>/Pak4<tm1Amin> PMID:14517283
- Pax3 (paired box 3): Pax3<tm1(FOXO1A)Gcg>/Pax3<+> PMID:12242297
- Pfkfb2 (6-phosphofructo-2-kinase/fructose-2,6-biphosphatase 2): Pfkfb2<tm1b(KOMP)Wtsi>/Pfkfb2<tm1b(KOMP)Wtsi>
- Phc1 (polyhomeotic 1): Phc1<tm1Os>/Phc1<tm1Os> PMID:9367423
- Plod2 (procollagen lysine, 2-oxoglutarate 5-dioxygenase 2): Plod2<em1Kaat>/Plod2<em1Kaat> PMID:30905411
- Plvap (plasmalemma vesicle associated protein): Plvap<tm1e(EUCOMM)Hmgu>/Plvap<tm1e(EUCOMM)Hmgu> PMID:22782339
- Pmm2 (phosphomannomutase 2): Pmm2<tm1.1Jins>/Pmm2<tm2.1Jins> PMID:27053713
- Pparg (peroxisome proliferator activated receptor gamma): Pparg<tm1Rev>/Pparg<tm1Rev> PMID:10549290
- Ppp3r1 (protein phosphatase 3, regulatory subunit B, alpha isoform (calcineurin B, type I)): Ppp3r1<tm1.1Jhon>/Ppp3r1<tm1.1Jhon> PMID:32882262
- Prex2 (phosphatidylinositol-3,4,5-trisphosphate-dependent Rac exchange factor 2): Prex2<em1(IMPC)Bay>/Prex2<em1(IMPC)Bay>
- Proser2 (proline and serine rich 2): Proser2<em1(IMPC)Ccpcz>/Proser2<em1(IMPC)Ccpcz>
- Ptcd2 (pentatricopeptide repeat domain 2): Ptcd2<Gt(RRF537)Byg>/Ptcd2<Gt(RRF537)Byg> PMID:18729827
- Rb1cc1 (RB1-inducible coiled-coil 1): Rb1cc1<tm1.2Guan>/Rb1cc1<tm1.2Guan> PMID:17015619
- Rbm20 (RNA binding motif protein 20): Rbm20<em1Hide>/Rbm20<em1Hide> PMID:33110103
- Rheb (Ras homolog enriched in brain): Rheb<tm1.1Yelg>/Rheb<tm1.1Yelg> PMID:21321084
- Rxra (retinoid X receptor alpha): Rxra<tm1Rev>/Rxra<tm1Rev> PMID:7926783; Rxra<tm1Rev>/Rxra<+> PMID:8823298
- Scmh1 (Scm polycomb group homolog 1): Scmh1<tm1e.1(EUCOMM)Hmgu>/Scmh1<tm1e.1(EUCOMM)Hmgu>
- Slc30a7 (solute carrier family 30 (zinc transporter), member 7): Slc30a7<em1(IMPC)Bay>/Slc30a7<em1(IMPC)Bay>
- Slc6a6 (solute carrier family 6 (neurotransmitter transporter, taurine), member 6): Slc6a6<tm1Jaz>/Slc6a6<tm1Jaz> PMID:18407290
- Slc8a1 (solute carrier family 8 (sodium/calcium exchanger), member 1): Slc8a1<tm1Hssh>/Slc8a1<tm1Hssh> PMID:11211878; Slc8a1<tm1Yin>/Slc8a1<tm1Yin> PMID:10967099
- Smarcd3 (SWI/SNF related BAF chromatin remodeling complex subunit D3): Smarcd3<tm1.2Bbr>/Smarcd3<tm1.2Bbr> PMID:29183906
- Sod2 (superoxide dismutase 2, mitochondrial): Sod2<tm1Leb>/Sod2<tm1Leb> PMID:8790408; Sod2<tm1Cje>/Sod2<tm1Cje> PMID:11677043
- Speg (SPEG complex locus): Speg<tm1Mkap>/Speg<tm1Mkap> PMID:19118250
- Tab1 (TGF-beta activated kinase 1/MAP3K7 binding protein 1): Tab1<tm1Geny>/Tab1<tm1Geny> PMID:12464436
- Tead1 (TEA domain family member 1): Tead1<Gt(ROSA5)Sor>/Tead1<Gt(ROSA5)Sor> PMID:7958896
- Txnrd2 (thioredoxin reductase 2): Txnrd2<tm1.1Marc>/Txnrd2<tm1.1Marc> PMID:15485910
- Vegfa (vascular endothelial growth factor A): Vegfa<tm1Gne>/Vegfa<+> PMID:8602242; Vegfa<tm1.1Nagy>/Vegfa<tm1.1Nagy> PMID:10952892
- Wdfy3 (WD repeat and FYVE domain containing 3): Wdfy3<Tn(pb-Act-RFP)1.1Zhu>/Wdfy3<Tn(pb-Act-RFP)1.1Zhu> PMID:30428088
- Xbp1 (X-box binding protein 1): Xbp1<tm1Nogu>/Xbp1<tm1Nogu> PMID:10425189
- Xrcc5 (X-ray repair complementing 5): Xrcc5<em1(IMPC)Ccpcz>/Xrcc5<em1(IMPC)Ccpcz>
- Ywhae (tyrosine 3-monooxygenase/tryptophan 5-monooxygenase activation protein, epsilon polypeptide): Ywhae<tm1Awb>/Ywhae<tm1Awb> PMID:23071090
- Zdhhc16 (zinc finger, DHHC domain containing 16): Zdhhc16<tm1Goff>/Zdhhc16<tm1Goff> PMID:26644582
- Zfpm2 (zinc finger protein, multitype 2): Zfpm2<tm1Sho>/Zfpm2<tm1Sho> PMID:10892744
- Zmpste24 (zinc metallopeptidase, STE24): Zmpste24<tm1Otin>/Zmpste24<tm1Otin> PMID:11923874
- Zmym6 (zinc finger, MYM-type 6): Zmym6<em1(IMPC)Hmgu>/Zmym6<em1(IMPC)Hmgu>
- Zswim8 (zinc finger SWIM-type containing 8): Zswim8<em1Jtm>/Zswim8<em1Jtm> PMID:37553261

Further genes annotated to more specific terms (30):
Mrgprd, Nkx2-5, Mospd3, Ldb3, Smad7, Myh6, Ace2, Agtr2, Cav1, Nos3, Trim54, Shroom3, Hspb7, Srsf5, Actn2, Serac1, Shc1, Pdlim3, Fkbp1a, Il6, Jun, Ptpn11, Synm, Pdcd1, Klk1,
Ppp1r13l, Tnni3k, Tbx20, Scube3, Aars1

Identifier: MP:0000280
Parent terms: is a abnormal heart ventricle wall thickness
Child terms with annotated genes: decreased heart left ventricle wall thickness (26); decreased heart right ventricle wall thickness (9)
